Organism: Aspergillus nidulans FGSC A4
Source: Gene Ontology annotations
Aspect: cellular component
Evidence codes: IBA biological aspect of ancestor; IEA electronic annotation; ISS sequence or structural similarity

Genes annotated directly (6):
- ANIA_03926 (WD40 repeat domain-containing protein): part of, IBA
- ANIA_00065 (WD-repeat containing protein SWD2): part of, IBA
- ANIA_00808 (Set1-mediated histone H3-K4 methylation subunit Swd1): part of, IBA; IEA
- ANIA_09399 (protein cclA): part of, IBA; IEA
- set1 (histone methyltransferase SET1): part of, IBA; IEA; ISS
- ANIA_02850 (putative PHD transcription factor): part of, IBA; IEA

GO term: Set1C/COMPASS complex
A conserved protein complex that catalyzes methylation of histone H3. In Saccharomyces the complex contains Shg1p, Sdc1p, Swd1p, Swd2p, Swd3p, Spp1p, Bre2p, and the trithorax-related Set1p; in mammals it contains the catalytic subunit (SETD1A or SETD1B), WDR5, WDR82, RBBP5, ASH2L/ASH2, CXXC1/CFP1, HCFC1 and DPY30.
Identifier: GO:0048188
Synonyms: COMPASS complex; Set1/COMPASS complex; Set1C
Parent terms: is a histone methyltransferase complex
